Organism: Homo sapiens
Source: Harmonizome dataset GAD Gene-Disease Associations
Set type: disease
Association: gene-disease associations curated from genetic association studies
Measurement: genetic association by data aggregation from genome-wide association and other genetic association studies

Genes (21):
ADD1 ADRB2 ALOX5AP ANXA5 CBS CXCL8 F2 F5 F7 FGB LTA MTHFR NOS2 NOS3 PDE4D PLAT PROCR SERPINB2 SERPINE1 TFPI THBD

Gene list: cerebral palsy;
A brain disease that is caused by damage to the motor control centers of the developing brain during pregnancy, during childbirth or after birth, which affects muscle movement and balance. (Human Disease Ontology, DOID_1969)
